calcium-dependent protein kinase inhibitor activity
Xenopus tropicalis, Gene Ontology annotations

Binds to and stops, prevents or reduces the activity of a calcium-dependent protein kinase.

Identifier: GO:0008427
Parent terms: is a calcium-dependent protein kinase regulator activity; is a protein serine/threonine kinase inhibitor activity
Aspect: molecular function
Evidence codes: IBA biological aspect of ancestor

Genes annotated directly (1):
- camk2n2 (calcium/calmodulin-dependent protein kinase II inhibitor 2): enables, IBA
